Organism: Homo sapiens
Source: Harmonizome dataset GeneRIF Biological Term Annotations
Set type: biological term
Association: gene-biological term associations from literature-supported statements describing functions of genes
Measurement: association by literature curation

Genes (585):
A2M, ABCA1, ACE, ACIN1, ACVRL1, ADAM19, ADAMTS13, ADAMTS4, ADAMTS5, ADORA2A, ADRB2, AGER, AGPAT2, AIRE, AKR1C4, AKT1, AKT2, ALDH2, ALK, ALOX12, ALOX15, ALS2, ANKH, ANXA1, ANXA2,
APEX1, APLN, APLNR, APOH, APP, AR, ARHGDIA, ASAH2, ASB2, ATM, ATP7B, ATR, ATXN1, ATXN3, AURKA, AURKB, BACE1, BAD, BAG2, BAX, BBC3, BCAR3, BCL10, BCL11A, BCL2,
BCL2L1, BCL2L11, BID, BMPR1A, BMPR2, BPHL, BRAF, BRCA1, BRD4, BRF1, BRIP1, BST2, BTK, C1QA, C1R, C1S, C4A, C4B, C5, C5AR1, C5AR2, CACNA1C, CAMK1, CAMK2G, CAMP,
CARM1, CASK, CASP7, CASR, CAV1, CAV2, CCBE1, CCL2, CCN2, CCNT2, CCNY, CD4, CD44, CD6, CDC25B, CDC25C, CDC34, CDK1, CDK16, CDK2, CDK9, CDKN1A, CDKN1B, CDKN2A, CERT1,
CES1, CFI, CFL1, CHEK1, CHEK2, CHUK, CLCN5, CLCNKB, CLDN7, CLSTN1, COL17A1, COLEC11, COMT, COP1, CREB1, CREBBP, CRK, CRYBB2, CSF3, CSNK1A1, CSNK2A1, CSNK2B, CSTB, CTNNB1, CTSC,
CTSG, CXCL1, CXCL8, CXCR4, CYCS, DAOA, DAXX, DCD, DEGS1, DIO2, DISC1, DLC1, DLG4, DLX3, DPP4, DRD2, DSG1, DUSP1, DYNLT1, EEF2, EEF2K, EGF, EGR1, EHMT2, ELANE,
ELF3, EP300, EPHB2, EPO, ERG, ESR1, ESR2, ETS1, EZR, F10, F11, F2, F2R, F2RL1, F7, F9, FADD, FANCA, FAP, FBXO22, FCN1, FCN2, FCN3, FGFR1, FGFR2,
FLNA, FN1, FOS, FURIN, FYN, G6PD, GAB1, GAB2, GABRG2, GAPDH, GATA2, GATA3, GBA1, GDF2, GGA1, GIT1, GJA1, GJB1, GMFG, GNAO1, GRIN1, GRK1, GSK3B, GSTP1, GTF2B,
GTF3C1, GZMB, H1-4, H1-5, H2AX, HABP2, HBB, HDAC4, HGF, HGFAC, HIPK2, HIPK4, HLA-B, HMGB1, HMGN1, HNF1A, HNRNPA1, HP, HPN, HPX, HSF1, HSP90AA1, HSPB1, HSPB2, HSPB8,
HTR2A, HTRA1, HTRA2, HTRA3, HTT, ICAM1, ICAM2, ICAM4, IDE, IFNAR1, IFNG, IGF1, IGF1R, IKBKB, IKBKG, IL13, IL19, IL2, IL3, IL4, IL6, INSIG1, INSIG2, INSR, IRAK1,
IRF1, IRF3, IRS1, IRS2, ISCU, ITCH, ITGA2B, ITGB4, KCNA3, KCNJ1, KCNJ5, KCNK18, KCNK3, KCNK9, KCNQ1, KDR, KEAP1, KIF3A, KLC1, KLK12, KLK13, KLK3, KLK8, KRAS, KRT16,
KRT17, KRT8, KRT9, LASP1, LCK, LCN2, LCP1, LDLR, LDLRAP1, LIG1, LIG3, LIPE, LMAN1, LPIN1, LPIN2, LTBR, LTF, MAD1L1, MAF1, MAP2K6, MAP3K1, MAP3K14, MAP3K5, MAP4K1, MAPK1,
MAPK14, MAPK3, MAPK8, MAPK9, MAPKAPK2, MAPRE3, MAPT, MARK2, MASP1, MASP2, MAVS, MBL2, MCL1, MCOLN1, MECOM, MECP2, MED1, MEF2C, MELK, MEPE, MET, MGLL, MGP, MITF, MKNK1,
MMP2, MMP9, MPHOSPH8, MT-TS1, MTOR, MTR, MTRR, MUC1, MUC2, MUC4, MYBBP1A, MYH9, MYOD1, NCF1, NCF1C, NCOA2, NCOR1, NDC80, NEDD9, NEFH, NEK2, NEWENTRY, NF2, NFE2L2, NFKB1,
NFKBIA, NHEJ1, NHERF1, NKX3-1, NLK, NOD1, NOS1, NOS3, NOX1, NPM1, NPSA, NQO1, NR0B2, NRAS, NUCB1, OGG1, OPRK1, OPTN, ORAI1, ORMDL1, ORMDL2, ORMDL3, P2RX1, PABPC1, PAK1,
PARD3, PASK, PCSK9, PDE4A, PDGFB, PDGFC, PDGFD, PDGFRB, PDHA1, PDLIM7, PDX1, PEA15, PER2, PFKFB3, PHGDH, PI3, PIAS1, PIGR, PIK3CG, PIK3R1, PIN1, PKM, PLAT, PLAU, PLAUR,
PLCB3, PLEC, PLG, PLK1, PLK2, POLR2A, PPARG, PPM1B, PPM1F, PPP2CA, PPP2CB, PPP5C, PREPL, PREX1, PRKACA, PRKAR2B, PRKCB, PRKCD, PRKCE, PRKCZ, PRKD1, PRKD2, PRKD3, PRKDC, PROZ,
PRSS1, PRSS16, PRSS22, PRSS27, PRSS50, PRSS56, PRTN3, PSAT1, PSEN1, PSIP1, PTEN, PTHLH, PTPA, PTPN11, PXN, RAB11FIP2, RAC1, RAD50, RAF1, RAP1GAP2, RARRES2, RASSF1, RBBP9, RBP4, RELA,
RELN, REN, RET, RFC1, RHBDD1, RHOA, RIGI, RPS6KA1, RPS6KB1, RPTOR, RXRA, RYR2, S100B, SCN9A, SCPEP1, SDS, SELE, SEMA3A, SERPINA1, SERPINA3, SERPINA5, SERPINA6, SERPINB13, SERPINB9, SERPINE1,
SERPINF1, SGK1, SHC1, SHMT1, SKI, SLC12A6, SLC26A3, SLC6A3, SLPI, SMAD1, SMAD4, SMAD5, SMAD9, SNAI1, SNCA, SOCS1, SPINK1, SPINK5, SPINK6, SPINK7, SPINT1, SPINT2, SPINT3, SPP1, SPPL3,
SPRY2, SPTLC1, SPTLC2, SPTLC3, SRC, SRR, SRRM2, SRSF3, SRSF4, SRSF6, SSB, ST14, STARD10, STAT1, STAT2, STAT3, STAT5A, STAT6, STING1, STK11, STOM, STYK1, SUGT1, SUMO1, SYK,
TAGLN, TAP1, TDP1, TELO2, TERT, TFF1, TFF2, TFF3, TFPI2, TGFBI, TGM2, THBS1, TICAM1, TLR4, TMPRSS11E, TMPRSS13, TMPRSS2, TMPRSS4, TMPRSS6, TMPRSS9, TNF, TNK1, TOP2A, TOP3A, TOPBP1,
TP53, TP73, TPD52, TPM3, TPP1, TPP2, TPT1, TRPM7, TRPV1, TSC2, TTI1, TWIST1, TXN, TXNIP, TYK2, TYMS, U2AF1, USP1, VAPA, VASP, VDAC1, VDR, VEGFA, VEGFC, VEGFD,
VWF, WDR48, XIAP, XPO1, YEATS4, YWHAB, YWHAE, YWHAG, YWHAZ, YY1

Set: serine
